# slow postnatal weight gain

Organism: Rattus norvegicus
Source: Rat Genome Database, Mammalian Phenotype annotations

the weight gain over a span of postnatal developmental time is slower than controls, with or without ever attaining a similar weight to controls as adults

Genes whose perturbation gives this phenotype (5):
- Ugt1a1 (UDP glucuronosyltransferase family 1 member A1): PMID:20323028
- Abcc8 (ATP binding cassette subfamily C member 8): PMID:30616503
- Adgrl3 (adhesion G protein-coupled receptor L3): PMID:31176715
- Dmd (dystrophin): PMID:41502415
- Lamp2 (lysosome associated membrane protein 2): PMID:28124283

Identifier: MP:0008489
Synonyms: postnatal slow weight gain; reduced body weight gain
Parent terms: is a decreased body weight; is a postnatal growth retardation
